Organism: Homo sapiens
Source: DoRothEA, low-confidence levels D and E
Confidence scale: A (highest, curated) to E (lowest, predicted from motifs or co-expression)

Confidence E, positive mode of regulation (1199):
AASDHPPT, ABCA5, ABCE1, ABHD13, ACAD9, ACADS, ACBD3, ACP1, ACSL1, ACSL4, ACTL6A, ACTR3, ACVR1B, ADAM18, ADAM2, ADAR, ADD3, ADGRE2, ADGRG4, ADH4, ADIPOR1, ADNP, ADO, ADSS2, AEBP2,
AFG2A, AFM, AGPAT5, AIMP1, AIRIM, AK3, AK6, AKR1C3, ALDH18A1, ALG2, ALPI, AMD1, AMFR, AMMECR1L, ANAPC1, ANAPC10, ANGEL2, ANKEF1, ANKRD13C, ANKRD17, ANKRD40, ANKS4B, ANKS6, ANP32E, ANXA3,
AOC1, AP1AR, AP3D1, API5, APLP2, APOL2, APPL1, ARCN1, ARFGAP3, ARHGAP5, ARHGEF28, ARIH1, ARL1, ARL13B, ARL14EP, ARL5A, ARMC1, ARMC10, ARMCX5, ARNT2, ART3, ASB12, ASCC3, ASNSD1, ASXL2,
ATAD1, ATF1, ATF2, ATF6, ATG5, ATL2, ATP11C, ATP13A3, ATP6V1G1, ATR, ATXN10, AZI2, AZIN1, B3GALT4, B3GAT1, B3GLCT, BAZ1A, BBS7, BCCIP, BCL2A1, BCLAF1, BCO2, BDH1, BDP1, BEND2,
BHMT2, BIRC2, BIRC8, BLOC1S6, BMPR2, BMS1, BMX, BOD1, BRIX1, BRMS1L, BTBD1, BTBD7, BTF3L4, BTRC, BZW1, C11orf58, C14orf180, C18orf21, C1QTNF9B, C21orf58, C2orf69, C5orf24, C8orf33, C9orf57, C9orf78,
CAAP1, CALHM5, CAMSAP2, CAND1, CANX, CAPRIN1, CAPZA2, CARD18, CARNMT1, CASP5, CASR, CBFB, CBX3, CC2D2B, CCAR1, CCDC102B, CCDC124, CCDC125, CCDC136, CCDC14, CCDC47, CCDC70, CCDC81, CCNB1IP1, CCNT1,
CCP110, CCR7, CCT2, CCT6A, CCT8, CD209, CDC27, CDC40, CDC73, CDH12, CDH18, CDIN1, CDK5RAP2, CDV3, CEBPZ, CENPB, CEP164, CEP20, CEP350, CES5A, CFAP298, CFAP97, CHADL, CHD1, CHL1,
CHMP3, CHSY1, CHURC1, CHURC1-FNTB, CISD1, CLCA4, CLDN34, CLDND1, CLEC12A, CLEC2B, CLEC4M, CMSS1, CMTM7, CNIH1, CNNM1, CNOT2, CNOT6, CNOT7, CNRIP1, CNTRL, COBL, COL11A1, COL4A5, COMMD1, COMMD10,
COPB1, COPS2, COPS8, COPS9, COQ8B, CPB1, CPSF2, CRB1, CREB1, CSAD, CSE1L, CSNK1A1, CSNK1G3, CSNK2A1, CST7, CSTF3, CTDSPL2, CUL2, CUL5, CWC22, CWC27, CYB5B, CYP2B6, CYP4X1, DAAM1,
DACT2, DARS1, DBR1, DCAF13, DCTD, DCUN1D5, DDR1, DDX10, DDX18, DDX19A, DDX21, DDX31, DDX39A, DDX50, DEFB116, DEFB127, DEFB132, DENND4A, DENR, DERL1, DESI2, DFFA, DHX15, DHX29, DHX33,
DHX9, DIMT1, DIS3, DKC1, DLC1, DNAJA1, DNAJC13, DNAJC2, DNAJC21, DNAJC25, DNAJC3, DNAJC8, DNM1L, DNTT, DNTTIP2, DOCK5, DOCK9, DPEP1, DPH1, DPH3, DPM1, DRC7, DSP, DTX3L, DUSP12,
DUSP23, DYNLT3, DYRK4, DYTN, EBAG9, ECD, ECHDC1, EDEM3, EEF1E1, EFCAB14, EFEMP1, EGR4, EIF1AX, EIF2A, EIF2AK3, EIF2AK4, EIF2S1, EIF3J, EIF3M, EIF4E, EIF4G2, ELAVL1, ELK4, EMG1, EML5,
ENOPH1, ENY2, ERCC5, ERCC8, ERGIC2, ERI1, ERLIN1, ERP44, ESCO1, ESD, ESF1, ETF1, ETFB, EVI2B, EXOC5, EXOSC6, FA2H, FAF2, FAM114A2, FAM120A, FAM133B, FAM13A, FAM3C, FAM81B, FASTKD2,
FAT3, FBXL4, FBXO28, FBXO39, FBXO45, FBXO5, FBXW8, FCF1, FEM1B, FERRY3, FGA, FHL1, FKBP14, FLT1, FNDC3B, FRMD6, FRYL, FTHL17, FUBP3, FUT5, FYTTD1, G3BP1, G3BP2, GALC, GALK2,
GALNT1, GAR1, GART, GATC, GCFC2, GDI2, GEMIN5, GFM1, GFM2, GGPS1, GMEB1, GMFB, GMPS, GNL3, GNPNAT1, GOLGA4, GOLGA7, GOLPH3, GOLT1B, GOSR1, GOSR2, GPBP1, GPR107, GPR171, GPR180,
GPR88, GPRASP2, GSAP, GSPT1, GSS, GTF2H1, GTF2H2, GTF2H3, GTPBP10, GTPBP4, GUCY2C, GZMM, H1-8, H3-3A, HAMP, HAO2, HAPLN2, HAT1, HAUS6, HBS1L, HDAC2, HDAC4, HDAC5, HDDC2, HEATR1,
HEMGN, HIVEP3, HK3, HLA-DOB, HMGB1, HMGN4, HMGXB4, HNRNPA1, HNRNPA3, HNRNPC, HNRNPD, HNRNPF, HNRNPK, HNRNPL, HNRNPR, HNRNPU, HOMER1, HPRT1, HS2ST1, HSPA13, HSPA9, HSPD1, HTR3D, IARS1, IBTK,
ICE2, IER3IP1, IFNA2, IFNAR1, IFT122, IGHMBP2, IHO1, IKBIP, IKZF1, IL1RAP, IL23R, IL40, IL6ST, ILF3, INO80B, INTS10, INTS13, INTS6, IPO11, IPO5, IPO7, IQCB1, IQCF1, IRAG1, ISG20L2,
ITCH, ITGAL, ITIH5, IWS1, JAKMIP3, JHY, KAAG1, KANSL3, KDSR, KHDRBS1, KIAA1586, KIF5B, KLHDC1, KLHL25, KLHL3, KLHL8, KLRF1, KMT2A, KPNA1, KPNA3, KPNA4, KRR1, KRT86, LAIR1, LAIR2,
LAMP2, LARP1B, LARP4, LARS1, LATS1, LCE1C, LCE3E, LENG8, LGALS14, LIN7C, LIPM, LMAN1, LMBR1, LRIF1, LRP5L, LRPPRC, LRRC10, LRRC37A, LRRC37A3, LRRC39, LRRC58, LRRC8A, LRRK2, LSM14A, LTV1,
LYAR, LYG1, LYPLAL1, LYSMD3, MACROD2, MAGOHB, MAGT1, MAK16, MAP3K13, MAP3K15, MAP3K7CL, MAP4K4, MAP4K5, MAPK1IP1L, MAPKAP1, MAPRE1, MARCHF7, MCMBP, MCPH1, MDN1, ME2, MECOM, MED17, MED21, MED4,
MEF2A, METAP2, METTL16, METTL24, METTL2B, MEX3C, MFHAS1, MGA, MIA2, MID1, MIMS1, MINAR1, MIS12, MOB1A, MORF4L2, MOSMO, MPHOSPH10, MRAS, MRFAP1, MRPL27, MRPL3, MRPL42, MRPL50, MRPS10, MRPS23,
MRPS30, MTAP, MTDH, MTERF3, MTFR1, MTHFD2L, MTMR10, MTMR9, MTPAP, MTPN, MTREX, MTRF1L, MTRNR2L7, MTRR, MYNN, MYRIP, MZT1, N4BP3, NAA15, NAA25, NAA50, NAE1, NAPB, NAPG, NARS2,
NAT1, NBAS, NBN, NCBP1, NCBP2, NCOA1, NCOA5, NCOA7, NDC1, NDUFA5, NDUFAF4, NEDD1, NELL1, NFATC3, NFE2L2, NFKB1, NFYA, NGDN, NIFK, NIPA2, NKAPD1, NKRF, NKTR, NLN, NLRP8,
NMBR, NMD3, NOAZFP, NOC3L, NOL10, NOL11, NOL7, NOL8, NOLC1, NOM1, NOP58, NOPCHAP1, NOS1, NPAT, NPLOC4, NPM1, NSMAF, NSRP1, NSUN4, NUCKS1, NUDCD1, NUDT21, NUFIP1, NUFIP2, NUP160,
NUP205, NUP35, NUP54, NUP58, NUP98, NUS1, OBI1, ODR4, OGFOD1, OLA1, OLIG1, OR10J3, OR1L6, OR2G2, OR2T12, OR2Z1, OR52E6, OR5K1, OR5K2, OR6C75, OR7A10, OSBPL3, OSBPL5, OTOL1, OTUD4,
OTUD6B, P2RX3, PACRGL, PAFAH1B2, PAICS, PAK1IP1, PAK2, PALM2AKAP2, PAPOLA, PATL1, PCDHA2, PCNP, PDCD7, PDE12, PDE7B, PDIA5, PDS5A, PDSS2, PEX11G, PF4V1, PFDN4, PGAM1, PHF14, PHF20, PHGDH,
PHKA1, PIBF1, PICALM, PIGG, PIGT, PIGX, PIP5K1A, PIP5K1B, PITPNB, PJA1, PJA2, PKNOX1, PLEKHA1, PLEKHH1, PLSCR5, PM20D2, PML, PNO1, PNPLA8, PNPT1, PNRC2, POGK, POGLUT1, POLD3, POLN,
POLR1E, POLR1F, POLR2C, POLR2D, POLR2K, POLR2M, POLR3D, PPAT, PPFIA2, PPHLN1, PPIG, PPIL4, PPME1, PPP1CC, PPP1R15B, PPP2CA, PPP2R2A, PPP2R5E, PPP3CA, PPP3R1, PPP4R2, PPP4R3A, PPP4R3B, PPT1, PRELID3B,
PRG2, PRKAR1A, PRKRA, PRMT3, PRMT5, PRMT9, PRNP, PRODH2, PRPF18, PRPF38A, PRPF4, PRPF40A, PRR30, PRRC1, PRRC2C, PSEN2, PSMA1, PSMC6, PSMD5, PSMG2, PTBP3, PTCD3, PTCHD3, PTGES3, PTMA,
PTP4A1, PTPN2, PTS, PUM3, PURB, PUS3, PUS7, PXN, QRSL1, QSER1, QTRT2, R3HDM1, RAB11FIP5, RAB14, RAB1A, RAB23, RAB3GAP1, RAB3GAP2, RAB5A, RAB6A, RABEP1, RABL6, RAC1, RAD23B, RAD51AP1,
RAI14, RANBP2, RAPGEF1, RAPGEF6, RASAL3, RBBP8, RBM12, RBM18, RBM27, RBM7, RBM8A, RBMS1, RCN1, RFK, RFX3, RHBDD1, RHEB, RIC1, RIF1, RILPL2, RIOK1, RIOX2, RLIG1, RLIM, RNF111,
RNF13, RNF138, RNF2, RNGTT, RNMT, RNPEPL1, RP1, RPAP3, RPE, RPF1, RPF2, RPL17, RPL22, RPL6, RPL7, RPL7L1, RPP14, RPS3A, RPS6KA3, RPS6KB1, RRN3, RRP15, RRP1B, RSL1D1, RSL24D1,
RTKN2, RWDD4, RXYLT1, RYBP, RYK, SAA4, SAR1A, SART3, SAV1, SBNO1, SCAF11, SCN11A, SCN8A, SCOC, SCRG1, SCYL2, SDAD1, SDHA, SEC16B, SEC22A, SEC22B, SEC23IP, SEC24A, SEC62, SEC63,
SEH1L, SENP1, SENP5, SENP8, SEPTIN2, SEPTIN4, SEPTIN9, SERBP1, SERP1, SERPINA11, SERPINB13, SERPINB6, SET, SFXN5, SHLD2, SHOC2, SHQ1, SIKE1, SINHCAF, SKOR2, SLAMF1, SLAMF6, SLC13A3, SLC15A4, SLC22A10,
SLC22A15, SLC25A24, SLC25A32, SLC25A36, SLC30A5, SLC30A6, SLC30A7, SLC33A1, SLC39A6, SLC3A1, SLC4A5, SLC4A8, SLC5A1, SLC71A1, SLC8A2, SLC9A1, SLC9B2, SLCO1B7, SMAD5, SMAD6, SMARCA1, SMARCA5, SMARCAD1, SMARCC1, SMIM13,
SMIM15, SMIM2, SMIM8, SMN1, SMNDC1, SNAPC1, SNHG32, SNRNP27, SNX25, SNX5, SOCS5, SOS1, SP3, SPAG11A, SPAG11B, SPART, SPCS2, SPCS3, SPDYA, SPECC1L, SPMIP9, SPOCD1, SPOCK1, SPR, SPRED1,
SPTSSA, SREBF2, SRFBP1, SRGAP3, SRP19, SRP72, SRP9, SRPK1, SRSF1, SRSF10, SRSF3, SRSF7, SSB, SSR1, SSX4B, ST7L, STATH, STAU1, STEEP1, STK3, STOM, STRA6, STT3B, SUB1, SUCLA2,
SULT4A1, SUMO1, SUMO2, SUN3, SUPV3L1, SURF6, SUV39H2, SUZ12, SYDE1, SYNCRIP, TAF1D, TAF2, TAF4B, TAF7, TANK, TAPT1, TARS1, TAS2R10, TASOR2, TBC1D15, TBK1, TBPL1, TCEA1, TCEANC, TCERG1,
TCF12, TCN1, TCTN3, TDG, TERF2, TERF2IP, TES, TEX10, TEX13B, TFAM, TFCP2, TFG, TGDS, TGS1, THAP12, THAP5, THRAP3, THSD1, THUMPD3, TIMCC, TIMM10B, TIMM23B, TIMM8A, TIMM9, TIPRL,
TLR10, TM9SF3, TMA16, TMCC2, TMED2, TMED5, TMED7, TMEM123, TMEM132D, TMEM163, TMEM167A, TMEM167B, TMEM183A, TMEM201, TMEM263, TMEM267, TMEM33, TMEM39A, TMEM59, TMEM87A, TMF1, TMPRSS4, TMX3, TNNI3K, TOGARAM2,
TOMM20, TOMM70, TOP1, TOPORS, TPTE2, TRA2B, TRAPPC12, TRGC1, TRIM37, TRIQK, TRMT13, TRMT5, TRNT1, TRUB1, TSBP1, TSEN15, TSLIG3A, TSLIG3B, TSPAN33, TSR1, TTC39B, TTPAL, TUBA8, TUBG2, TVP23B,
TWF1, TXLNA, TXLNG, TYW3, UBA2, UBA3, UBA5, UBA6, UBA7, UBAP2, UBAP2L, UBE2D1, UBE2D3, UBE2J1, UBE2K, UBE2N, UBE2Q2, UBE2V2, UBE2W, UBFD1, UBP1, UBR1, UBXN4, UCHL5, UEVLD,
UFM1, UGDH, UGT8, UIMC1, URB1, URI1, USO1, USP1, USP10, USP14, USP16, USP37, USP40, USP45, USP8, UTP11, UTP14C, UTP15, UTP18, UTP20, UTP23, UTP25, UTP6, UVRAG, VAPA,
VBP1, VCL, VEZF1, VEZT, VMA21, VPS26A, VPS37A, VPS53, VPS54, VPS72, VRK2, WAC, WAPL, WASL, WDR12, WDR3, WDR36, WDR41, WDR43, WDR72, WDR75, WDR82, WDR89, WDR90, WEE2,
WFDC6, WRN, WTAP, WWTR1, XIAP, XPO4, XPOT, XPR1, XRCC5, YES1, YIPF6, YIPF7, YKT6, YME1L1, YTHDF1, YTHDF3, YWHAG, ZAR1L, ZBTB11, ZBTB2, ZBTB35, ZC3H15, ZC3H18, ZCCHC10, ZCCHC7,
ZCCHC9, ZFAND1, ZFP1, ZFR, ZHX1, ZMPSTE24, ZMYM4, ZMYM6, ZNF121, ZNF143, ZNF184, ZNF197, ZNF202, ZNF22, ZNF227, ZNF24, ZNF260, ZNF280C, ZNF286A, ZNF317, ZNF326, ZNF337, ZNF35, ZNF354A, ZNF420,
ZNF439, ZNF473, ZNF480, ZNF562, ZNF565, ZNF569, ZNF570, ZNF583, ZNF595, ZNF614, ZNF615, ZNF639, ZNF644, ZNF649, ZNF670, ZNF678, ZNF708, ZNF770, ZNF780A, ZNHIT6, ZSCAN18, ZSCAN26, ZW10, ZZZ3

Transcription factor: ZNF146 (zinc finger protein 146)
